Set: Feeding difficulties
Species: Homo sapiens
Database: Enrichr library DisGeNET
Set type: genes associated with a disease
Resource: https://www.disgenet.org

Genes (238):
SON, NKX2-1, TH, PEX26, SMARCA4, PLOD1, GBA1, BICD2, SLC25A1, STT3B, ACTG1, IER3IP1, MMUT, ACTA1, CDT1, SHANK3, KIF1A, ACTB, CHD7, NARS2, STT3A, LMNA, RPS28, SNX10, ASNS,
KRAS, EFTUD2, CTCF, PAX8, RLIM, FARS2, DCHS1, COG4, ALDH18A1, TSEN2, CRLF1, SLC25A19, HNRNPH2, LYRM4, ANTXR2, GPHN, DST, AP3D1, CA12, CARS2, PRKD1, MDH2, LAMB3, TBCD, SLC18A3,
DHFR, SELENON, MYH8, RAP1B, UNC80, MIPEP, TPM3, PLA2G6, GMNN, SNRPB, HIBCH, RET, MOCS2, TCF4, NACC1, HNRNPK, FLAD1, GATA6, CHRND, PEX14, CAVIN1, EDN3, RERE, CLCF1, RNASEH2A,
BDNF, LRP4, SEMA3E, DNM1L, SNIP1, PREPL, NRXN1, NPHP1, ORC6, SIK1, IDUA, FOXP4, LHX4, UBA5, PACS1, RAP1A, THRA, FGF12, THRB, ZNHIT3, ALG11, MARS2, MED12, CEP41, LIAS,
COL13A1, GFPT1, SARS2, SERAC1, COQ7, FOXG1, PIGY, CSNK2A1, FAT4, GRIN2D, MRPL3, MYMK, SUCLG1, SYNJ1, COQ9, MCCC2, PPM1D, TXN2, ATP6V0A2, GMPPB, AHI1, NECAP1, ORC4, LAMC2, CDC6,
PURA, PDSS2, SLC16A1, NR3C2, IFIH1, CDK13, GFM1, LHX3, UQCC3, OTUD6B, NSMCE3, MBTPS2, LIFR, NFU1, AUTS2, KAT6A, SMARCE1, NKX2-5, ASCL1, PEX13, TSHB, ALDH6A1, ADNP, EIF4A3, EXOSC8,
TMEM237, RRM2B, CDC45, KAT6B, ASXL3, ALG12, POU1F1, ATAD3A, GTPBP3, KDM6A, PEX3, ASXL1, CLPB, INPP5E, HIVEP2, DCX, SLC26A4, ORC1, POGZ, ATP6V1A, HESX1, RMND1, ZNF148, SLC6A3, RFT1,
LAMA3, PSAP, UBE3B, GDNF, AFG2A, PHOX2B, CWC27, GALT, RPGRIP1L, DHCR24, GMPPA, USP9X, MAGEL2, STRADA, CHRNB1, KLHL7, HSD3B2, ABCC8, BRPF1, NALCN, ACADL, GSC, TSHR, FOXE1, CHRNA1,
HIKESHI, CHRNE, PTCH1, MED17, RAPSN, FBN1, PUF60, EXOSC3, TRHR, HBB, RYR1, KIF5A, NEB, SCN4A, TPM2, CYP11A1, SMARCB1, ATP6V1E1, CHAMP1, KMT2D, ABCD4, DYRK1A, GNB1, PIEZO2, MTO1,
POMK, SATB2, TCTN3, MYH7, SSR4, DLD, TRMT10C, STAC3, PROP1, CEP120, KCNQ2, MKS1, DPM2
